microRNA set: Fam199x
Species: Mus musculus
Database: miEAA, miRTarBase mature

microRNAs (2):
mmu-miR-343, mmu-miR-3473c
